Factor 2 deficiency
Homo sapiens, Enrichr library Rare Diseases AutoRIF Gene Lists

Set type: genes associated with a disease
Resource: https://amp.pharm.mssm.edu/geneshot/

Genes (103):
CASP8, BCR, IL17C, TCF3, FAS, BMP2, CXCL1, SP1, CD40, HIF1A, FGF23, CSF3R, EIF4E, GATA3, RAC1, IKBKB, BDNF, NFE2L2, PCNA, TG, FGF21, MMP9, ANG, CASP3, KIT,
IL13, BAX, PTEN, MIF, TBX21, C3, STAT6, IGFBP3, PTH, TLR4, MYC, TNF, ERBB2, KEAP1, VEGFA, NGF, FOXP3, CRP, FOS, SIRT1, MIP, IL1B, LDLR, AHR, RELA,
TGFB1, SMAD3, ATF4, GFAP, BCL2, SOX2, RUNX1, TLR2, NOS3, IL10, STAT3, EGF, PTGS2, RUNX2, MTOR, APOE, VWF, ICAM1, ADAMTS13, CA2, REN, DDIT3, IGF1, VDR, EBP,
IL6, PGC, PRKN, JAK2, HEBP1, BAD, HAMP, CD14, STAT1, CDKN1A, IGF1R, EGFR, FGF2, CD4, CCL2, GATA2, CD34, MMP2, SMAD2, NQO1, KDR, NOS2, SRC, RHO, CYBB,
MYD88, HMOX1, TF
